Organism: Schizosaccharomyces pombe
Source: PomBase single-locus phenotype annotations

Genes whose perturbation gives this phenotype (3):
- bgs2 (spore wall 1,3-beta-glucan synthase catalytic subunit Bgs2): bgs2delta (deletion, microscopy) PMID:10922478
- sde2 (splicing regulator Sde2): sde2delta (deletion, microscopy) PMID:21333630
- taz1 (telomere length regulator): taz1delta (deletion, microscopy) PMID:9034194

Further genes annotated to more specific terms (7):
- sst6 (ESCRT I complex subunit Vps23)
- meu14 (sporulation specific PIL domain protein Meu14)
- mug28 (RNA-binding protein Mug28, implicated in mRNA processing)
- sst4 (ESCRT 0 complex subunit sst4)
- sst2 (AMSH-like ubiquitin-specific protease)
- vps20 (ESCRT-III subunit protein VPS20)
- vps28 (ESCRT-I subunit protein VPS28)

Phenotype: abnormal spore shape
A cell phenotype in which a spore has an abnormal shape.
Identifier: FYPO:0002467
Parent terms: is a abnormal spore morphology; is a abnormal cell shape
Child terms with annotated genes: snowman-shaped spore (3); elongated spore (5)
